Organism: Homo sapiens
Source: miEAA, GO Annotations indirect mature

microRNAs (937):
hsa-miR-135a-5p, hsa-miR-5571-5p, hsa-miR-219a-5p, hsa-miR-4758-5p, hsa-miR-4511, hsa-miR-593-3p, hsa-miR-454-5p, hsa-miR-125b-5p, hsa-miR-6821-3p, hsa-miR-519c-3p, hsa-miR-4789-3p, hsa-miR-4695-5p, hsa-miR-6501-3p, hsa-miR-574-5p, hsa-let-7b-3p, hsa-miR-8085, hsa-miR-3692-3p, hsa-miR-302e, hsa-miR-4282, hsa-miR-5088-3p, hsa-miR-6769b-5p, hsa-miR-219a-1-3p, hsa-miR-892c-5p, hsa-let-7i-5p, hsa-miR-25-5p,
hsa-miR-548g-5p, hsa-miR-518d-5p, hsa-miR-139-3p, hsa-miR-3124-3p, hsa-miR-4667-3p, hsa-miR-3174, hsa-miR-302d-3p, hsa-miR-625-3p, hsa-miR-6777-5p, hsa-miR-4731-5p, hsa-miR-6788-5p, hsa-miR-4446-5p, hsa-miR-642b-3p, hsa-miR-6507-5p, hsa-miR-2053, hsa-miR-10b-5p, hsa-miR-6088, hsa-miR-517a-3p, hsa-miR-1-5p, hsa-miR-548c-3p, hsa-miR-1249-5p, hsa-miR-1247-3p, hsa-miR-6779-3p, hsa-miR-324-3p, hsa-miR-1253,
hsa-miR-1301-3p, hsa-miR-4726-3p, hsa-miR-4660, hsa-miR-3185, hsa-miR-124-3p, hsa-miR-6799-5p, hsa-miR-20b-5p, hsa-miR-96-5p, hsa-miR-223-5p, hsa-miR-1299, hsa-miR-6824-3p, hsa-miR-377-5p, hsa-miR-6506-5p, hsa-miR-7111-5p, hsa-miR-4306, hsa-miR-1275, hsa-miR-3192-5p, hsa-miR-31-5p, hsa-miR-6818-5p, hsa-miR-6832-3p, hsa-miR-6749-3p, hsa-miR-4482-5p, hsa-let-7f-1-3p, hsa-miR-6124, hsa-miR-664a-5p,
hsa-miR-5689, hsa-miR-520c-3p, hsa-miR-6750-5p, hsa-miR-6885-5p, hsa-miR-3646, hsa-miR-185-5p, hsa-miR-567, hsa-miR-3978, hsa-miR-587, hsa-miR-202-5p, hsa-miR-5011-5p, hsa-miR-363-3p, hsa-miR-372-3p, hsa-miR-2681-5p, hsa-miR-21-5p, hsa-miR-520a-3p, hsa-miR-129-5p, hsa-miR-4786-5p, hsa-miR-8071, hsa-miR-378h, hsa-miR-6889-3p, hsa-miR-128-1-5p, hsa-miR-5089-5p, hsa-miR-640, hsa-miR-181a-5p,
hsa-miR-3944-5p, hsa-miR-570-3p, hsa-miR-6887-5p, hsa-let-7b-5p, hsa-miR-3617-5p, hsa-miR-604, hsa-miR-367-3p, hsa-miR-1910-3p, hsa-miR-586, hsa-miR-4519, hsa-miR-6512-5p, hsa-miR-4689, hsa-miR-423-5p, hsa-miR-4430, hsa-miR-548aj-5p, hsa-miR-1252-5p, hsa-miR-424-5p, hsa-miR-7106-5p, hsa-miR-876-3p, hsa-miR-369-3p, hsa-miR-32-5p, hsa-miR-1228-3p, hsa-miR-3675-5p, hsa-miR-548aa, hsa-miR-29c-5p,
hsa-miR-20a-5p, hsa-miR-4290, hsa-miR-516b-3p, hsa-miR-142-3p, hsa-miR-6792-3p, hsa-miR-4465, hsa-miR-596, hsa-miR-34a-3p, hsa-miR-149-3p, hsa-miR-6843-3p, hsa-miR-6848-3p, hsa-miR-4433a-5p, hsa-miR-7515, hsa-miR-519b-3p, hsa-miR-3152-3p, hsa-miR-877-5p, hsa-miR-4470, hsa-miR-4644, hsa-miR-6783-5p, hsa-miR-8054, hsa-miR-5582-3p, hsa-miR-4778-5p, hsa-miR-450a-1-3p, hsa-miR-503-5p, hsa-miR-627-3p,
hsa-miR-663a, hsa-miR-568, hsa-miR-376a-5p, hsa-miR-125a-5p, hsa-miR-3658, hsa-miR-208b-3p, hsa-miR-6716-5p, hsa-miR-3609, hsa-miR-3198, hsa-miR-2114-5p, hsa-miR-106a-5p, hsa-miR-148a-3p, hsa-miR-204-3p, hsa-miR-4638-3p, hsa-miR-1307-3p, hsa-miR-1224-5p, hsa-miR-374b-3p, hsa-miR-6511a-5p, hsa-miR-502-5p, hsa-miR-6513-5p, hsa-miR-636, hsa-miR-4472, hsa-miR-138-5p, hsa-miR-548at-5p, hsa-miR-6845-3p,
hsa-miR-329-3p, hsa-miR-4782-3p, hsa-miR-3667-3p, hsa-miR-195-5p, hsa-miR-4738-5p, hsa-miR-483-3p, hsa-miR-548ac, hsa-miR-96-3p, hsa-miR-922, hsa-miR-302c-3p, hsa-miR-4438, hsa-miR-1227-3p, hsa-miR-6791-5p, hsa-miR-520b-3p, hsa-miR-3650, hsa-miR-1827, hsa-miR-557, hsa-miR-6858-3p, hsa-miR-183-5p, hsa-miR-423-3p, hsa-miR-6760-3p, hsa-miR-3116, hsa-miR-6873-5p, hsa-miR-765, hsa-miR-630,
hsa-miR-135a-3p, hsa-miR-497-5p, hsa-miR-1321, hsa-miR-2467-3p, hsa-miR-6776-5p, hsa-miR-548an, hsa-miR-125b-2-3p, hsa-miR-449a, hsa-miR-877-3p, hsa-miR-542-3p, hsa-miR-6501-5p, hsa-miR-4274, hsa-miR-1236-5p, hsa-miR-4695-3p, hsa-miR-4772-3p, hsa-miR-4295, hsa-miR-550b-2-5p, hsa-miR-8485, hsa-miR-6738-5p, hsa-miR-4514, hsa-miR-5589-5p, hsa-miR-670-3p, hsa-miR-7705, hsa-miR-6798-5p, hsa-miR-519d-5p,
hsa-miR-2467-5p, hsa-miR-548m, hsa-miR-885-5p, hsa-miR-7160-5p, hsa-miR-6867-5p, hsa-miR-302a-3p, hsa-miR-511-3p, hsa-miR-6790-5p, hsa-miR-6754-5p, hsa-miR-6857-3p, hsa-miR-6789-3p, hsa-miR-1262, hsa-miR-607, hsa-miR-3143, hsa-miR-4270, hsa-miR-7846-3p, hsa-miR-206, hsa-miR-1277-5p, hsa-miR-4475, hsa-miR-4765, hsa-miR-6883-5p, hsa-miR-5003-3p, hsa-miR-375-3p, hsa-miR-3184-5p, hsa-miR-4652-5p,
hsa-miR-106b-5p, hsa-miR-199a-3p, hsa-miR-93-5p, hsa-miR-4770, hsa-miR-3941, hsa-miR-211-3p, hsa-miR-1909-5p, hsa-miR-1238-5p, hsa-miR-6876-5p, hsa-miR-4688, hsa-miR-4524b-3p, hsa-miR-548x-5p, hsa-miR-3934-5p, hsa-miR-515-5p, hsa-miR-298, hsa-miR-4803, hsa-miR-4775, hsa-miR-4436a, hsa-miR-202-3p, hsa-miR-5001-3p, hsa-miR-5696, hsa-miR-4707-3p, hsa-miR-548s, hsa-miR-744-5p, hsa-miR-6847-5p,
hsa-miR-6794-5p, hsa-miR-5087, hsa-miR-205-5p, hsa-miR-214-3p, hsa-miR-100-5p, hsa-let-7g-5p, hsa-miR-4422, hsa-miR-571, hsa-miR-3144-5p, hsa-miR-4763-3p, hsa-miR-1207-5p, hsa-miR-1323, hsa-miR-138-1-3p, hsa-miR-199a-5p, hsa-miR-6815-5p, hsa-miR-503-3p, hsa-miR-211-5p, hsa-miR-3689a-3p, hsa-miR-520e-3p, hsa-miR-193b-3p, hsa-miR-519a-5p, hsa-miR-517c-3p, hsa-miR-642a-3p, hsa-miR-940, hsa-miR-1276,
hsa-miR-6889-5p, hsa-miR-197-3p, hsa-miR-6890-5p, hsa-miR-6077, hsa-miR-4262, hsa-miR-6503-3p, hsa-miR-337-3p, hsa-miR-127-5p, hsa-miR-411-5p, hsa-miR-16-5p, hsa-miR-4690-3p, hsa-miR-181b-5p, hsa-miR-218-2-3p, hsa-miR-2392, hsa-miR-19b-3p, hsa-miR-3136-5p, hsa-miR-4447, hsa-miR-216a-5p, hsa-miR-5000-3p, hsa-miR-6722-5p, hsa-miR-485-3p, hsa-miR-4728-5p, hsa-miR-6516-5p, hsa-miR-887-5p, hsa-miR-6855-3p,
hsa-miR-4691-5p, hsa-miR-4321, hsa-miR-550a-3-5p, hsa-miR-943, hsa-miR-371b-3p, hsa-miR-6736-3p, hsa-miR-3154, hsa-miR-4537, hsa-miR-4701-3p, hsa-miR-3913-5p, hsa-miR-4252, hsa-miR-4510, hsa-miR-1226-3p, hsa-miR-6795-3p, hsa-miR-5196-5p, hsa-miR-4753-3p, hsa-miR-1279, hsa-miR-6783-3p, hsa-miR-4424, hsa-miR-454-3p, hsa-miR-204-5p, hsa-miR-939-3p, hsa-miR-378a-3p, hsa-miR-98-5p, hsa-miR-130b-5p,
hsa-miR-6865-5p, hsa-miR-6838-5p, hsa-miR-654-5p, hsa-miR-517b-3p, hsa-miR-3915, hsa-miR-6722-3p, hsa-miR-466, hsa-miR-1343-3p, hsa-miR-4794, hsa-miR-128-3p, hsa-miR-4781-3p, hsa-let-7f-2-3p, hsa-miR-4768-3p, hsa-miR-769-3p, hsa-miR-373-3p, hsa-miR-4513, hsa-miR-3689c, hsa-miR-519a-3p, hsa-miR-6838-3p, hsa-miR-6729-3p, hsa-miR-3663-5p, hsa-miR-3149, hsa-miR-4327, hsa-miR-4267, hsa-miR-548o-3p,
hsa-miR-4756-5p, hsa-miR-625-5p, hsa-miR-2276-3p, hsa-miR-8061, hsa-miR-3135b, hsa-miR-4760-3p, hsa-miR-15a-5p, hsa-miR-552-3p, hsa-miR-7845-5p, hsa-miR-4727-3p, hsa-miR-4517, hsa-miR-519d-3p, hsa-miR-3942-3p, hsa-miR-6739-3p, hsa-miR-558, hsa-miR-301a-3p, hsa-miR-516b-5p, hsa-miR-4722-5p, hsa-miR-4729, hsa-miR-1825, hsa-miR-190a-3p, hsa-miR-582-3p, hsa-miR-4271, hsa-miR-504-3p, hsa-miR-448,
hsa-miR-2355-5p, hsa-miR-6809-3p, hsa-miR-4782-5p, hsa-miR-4257, hsa-miR-141-5p, hsa-miR-4739, hsa-miR-5192, hsa-miR-5581-5p, hsa-miR-34c-5p, hsa-miR-6756-3p, hsa-miR-548d-3p, hsa-miR-135b-5p, hsa-miR-4632-3p, hsa-miR-1908-5p, hsa-miR-5588-3p, hsa-miR-6504-3p, hsa-miR-657, hsa-miR-526b-3p, hsa-miR-4658, hsa-miR-548av-5p, hsa-miR-186-3p, hsa-miR-5584-5p, hsa-miR-7109-5p, hsa-miR-1322, hsa-miR-548au-3p,
hsa-miR-3155b, hsa-miR-200c-3p, hsa-miR-4694-3p, hsa-miR-4747-5p, hsa-miR-518f-5p, hsa-miR-520d-3p, hsa-miR-1265, hsa-miR-3157-5p, hsa-miR-3612, hsa-miR-4784, hsa-miR-3121-5p, hsa-miR-3619-5p, hsa-miR-4292, hsa-miR-5586-3p, hsa-miR-3136-3p, hsa-miR-496, hsa-miR-548q, hsa-miR-5590-3p, hsa-miR-23a-3p, hsa-miR-150-5p, hsa-miR-122-5p, hsa-miR-4735-5p, hsa-miR-500a-3p, hsa-miR-101-3p, hsa-miR-8055,
hsa-miR-6890-3p, hsa-miR-20b-3p, hsa-miR-539-5p, hsa-miR-412-3p, hsa-miR-367-5p, hsa-miR-569, hsa-miR-6830-3p, hsa-miR-5582-5p, hsa-let-7a-3p, hsa-miR-1206, hsa-miR-3195, hsa-miR-222-3p, hsa-miR-6731-5p, hsa-miR-25-3p, hsa-miR-4325, hsa-miR-4795-3p, hsa-miR-3179, hsa-miR-590-3p, hsa-miR-1237-5p, hsa-miR-543, hsa-miR-5007-3p, hsa-miR-219a-2-3p, hsa-miR-485-5p, hsa-miR-4646-5p, hsa-miR-186-5p,
hsa-miR-7976, hsa-miR-6829-3p, hsa-miR-550a-5p, hsa-miR-149-5p, hsa-miR-215-5p, hsa-miR-140-5p, hsa-miR-194-3p, hsa-miR-208b-5p, hsa-miR-330-3p, hsa-miR-3616-5p, hsa-miR-3191-3p, hsa-miR-6720-5p, hsa-miR-548bb-3p, hsa-miR-744-3p, hsa-miR-3652, hsa-miR-1185-1-3p, hsa-miR-4284, hsa-miR-1271-3p, hsa-miR-575, hsa-miR-4764-5p, hsa-miR-6130, hsa-miR-224-3p, hsa-miR-5691, hsa-miR-4761-5p, hsa-miR-6787-3p,
hsa-miR-6508-5p, hsa-miR-107, hsa-miR-429, hsa-miR-17-5p, hsa-miR-1304-3p, hsa-miR-4455, hsa-miR-8084, hsa-miR-6768-3p, hsa-miR-6796-3p, hsa-miR-1229-3p, hsa-miR-361-3p, hsa-miR-760, hsa-miR-6840-3p, hsa-miR-924, hsa-miR-4496, hsa-miR-4793-3p, hsa-miR-3130-5p, hsa-miR-3680-5p, hsa-miR-5010-5p, hsa-miR-6742-3p, hsa-miR-6893-5p, hsa-miR-26b-5p, hsa-miR-518c-5p, hsa-miR-1-3p, hsa-miR-26a-5p,
hsa-miR-4645-3p, hsa-miR-507, hsa-miR-4297, hsa-miR-4534, hsa-miR-4279, hsa-miR-143-5p, hsa-miR-378b, hsa-miR-6836-3p, hsa-miR-297, hsa-miR-4649-3p, hsa-miR-8060, hsa-miR-548t-3p, hsa-miR-6133, hsa-miR-520d-5p, hsa-miR-146a-5p, hsa-miR-4434, hsa-miR-7153-3p, hsa-miR-4735-3p, hsa-miR-200b-3p, hsa-miR-660-3p, hsa-miR-4651, hsa-miR-4487, hsa-miR-548f-5p, hsa-miR-7-5p, hsa-miR-346,
hsa-miR-6734-5p, hsa-miR-147a, hsa-miR-155-5p, hsa-miR-9-5p, hsa-miR-1295b-5p, hsa-miR-514a-3p, hsa-miR-5093, hsa-miR-650, hsa-miR-130a-3p, hsa-miR-1273h-5p, hsa-miR-545-5p, hsa-miR-338-5p, hsa-miR-7112-3p, hsa-miR-520c-5p, hsa-miR-6739-5p, hsa-miR-383-3p, hsa-miR-637, hsa-miR-6883-3p, hsa-miR-8066, hsa-miR-874-3p, hsa-miR-6779-5p, hsa-miR-378i, hsa-miR-508-5p, hsa-miR-520g-3p, hsa-miR-30b-3p,
hsa-miR-30a-3p, hsa-miR-487a-5p, hsa-miR-3153, hsa-miR-4258, hsa-miR-5006-3p, hsa-miR-486-3p, hsa-miR-4526, hsa-miR-4485-5p, hsa-miR-4768-5p, hsa-miR-6822-5p, hsa-miR-6895-3p, hsa-miR-512-3p, hsa-miR-92b-3p, hsa-miR-6736-5p, hsa-miR-142-5p, hsa-miR-510-3p, hsa-let-7c-3p, hsa-miR-1468-3p, hsa-miR-548n, hsa-miR-1272, hsa-miR-4691-3p, hsa-miR-582-5p, hsa-miR-98-3p, hsa-miR-6780a-5p, hsa-miR-499a-5p,
hsa-miR-4704-3p, hsa-miR-518e-5p, hsa-miR-6721-5p, hsa-miR-1182, hsa-miR-653-5p, hsa-miR-4304, hsa-miR-5682, hsa-miR-3613-3p, hsa-miR-4755-5p, hsa-miR-491-5p, hsa-miR-378d, hsa-miR-548t-5p, hsa-miR-10a-5p, hsa-miR-498-5p, hsa-miR-4708-5p, hsa-miR-5703, hsa-miR-4275, hsa-miR-5683, hsa-miR-4531, hsa-miR-3122, hsa-miR-4536-3p, hsa-miR-192-5p, hsa-miR-4291, hsa-miR-6808-5p, hsa-miR-488-3p,
hsa-miR-6512-3p, hsa-miR-2277-3p, hsa-miR-378a-5p, hsa-miR-511-5p, hsa-miR-3976, hsa-miR-4789-5p, hsa-miR-6509-3p, hsa-miR-6760-5p, hsa-miR-92a-3p, hsa-miR-4722-3p, hsa-miR-143-3p, hsa-miR-3660, hsa-miR-6780b-5p, hsa-miR-6766-5p, hsa-miR-610, hsa-miR-615-3p, hsa-miR-665, hsa-miR-4643, hsa-miR-199b-5p, hsa-miR-378f, hsa-miR-323a-5p, hsa-miR-378e, hsa-miR-641, hsa-miR-144-3p, hsa-miR-9-3p,
hsa-miR-455-3p, hsa-miR-335-5p, hsa-miR-888-3p, hsa-miR-6499-3p, hsa-miR-548ah-5p, hsa-miR-4779, hsa-miR-1208, hsa-miR-3191-5p, hsa-miR-3666, hsa-miR-3155a, hsa-miR-4743-3p, hsa-miR-3176, hsa-miR-6754-3p, hsa-miR-137-3p, hsa-miR-6507-3p, hsa-miR-6510-5p, hsa-miR-182-5p, hsa-miR-6787-5p, hsa-miR-188-3p, hsa-miR-6870-5p, hsa-miR-4685-3p, hsa-miR-484, hsa-miR-30a-5p, hsa-miR-6782-5p, hsa-miR-181d-5p,
hsa-miR-548e-5p, hsa-miR-422a, hsa-miR-4777-5p, hsa-miR-1976, hsa-miR-766-3p, hsa-miR-4760-5p, hsa-miR-4445-5p, hsa-miR-494-3p, hsa-miR-4743-5p, hsa-miR-2110, hsa-miR-676-5p, hsa-miR-140-3p, hsa-miR-361-5p, hsa-miR-5000-5p, hsa-miR-500b-3p, hsa-miR-3664-3p, hsa-miR-208a-3p, hsa-miR-362-3p, hsa-miR-548az-5p, hsa-miR-3613-5p, hsa-miR-15b-5p, hsa-miR-548k, hsa-miR-7162-5p, hsa-miR-4676-5p, hsa-miR-619-5p,
hsa-miR-522-5p, hsa-miR-4261, hsa-miR-302c-5p, hsa-miR-130b-3p, hsa-miR-6733-5p, hsa-miR-6753-5p, hsa-miR-9500, hsa-miR-5581-3p, hsa-miR-3922-3p, hsa-miR-3671, hsa-miR-541-3p, hsa-miR-6833-3p, hsa-miR-508-3p, hsa-miR-34a-5p, hsa-miR-4423-5p, hsa-miR-3202, hsa-miR-1914-3p, hsa-miR-873-3p, hsa-miR-328-5p, hsa-miR-6764-5p, hsa-miR-4309, hsa-miR-378c, hsa-miR-301b-3p, hsa-miR-5685, hsa-miR-4693-3p,
hsa-miR-3925-3p, hsa-miR-3065-3p, hsa-miR-497-3p, hsa-miR-4269, hsa-miR-340-5p, hsa-miR-6880-5p, hsa-miR-550b-3p, hsa-miR-191-5p, hsa-miR-6764-3p, hsa-miR-516a-3p, hsa-miR-767-5p, hsa-miR-4287, hsa-miR-514b-3p, hsa-miR-4516, hsa-miR-30c-2-3p, hsa-miR-5693, hsa-miR-548ap-3p, hsa-miR-4314, hsa-miR-3190-5p, hsa-miR-758-5p, hsa-miR-5681a, hsa-miR-584-5p, hsa-miR-6778-3p, hsa-miR-519c-5p, hsa-miR-548aw,
hsa-miR-3137, hsa-miR-5694, hsa-miR-548h-3p, hsa-miR-524-5p, hsa-let-7a-5p, hsa-miR-31-3p, hsa-miR-761, hsa-miR-6757-5p, hsa-miR-548z, hsa-miR-323b-3p, hsa-miR-6727-3p, hsa-miR-4692, hsa-miR-452-3p, hsa-miR-6849-3p, hsa-miR-6514-5p, hsa-miR-3165, hsa-miR-651-3p, hsa-miR-6793-3p, hsa-miR-1281, hsa-miR-3614-3p, hsa-miR-218-5p, hsa-miR-199b-3p, hsa-miR-4268, hsa-miR-523-5p, hsa-miR-4294,
hsa-miR-4433b-3p, hsa-miR-5194, hsa-miR-431-5p, hsa-miR-8067, hsa-miR-6869-5p, hsa-miR-4533, hsa-miR-374b-5p, hsa-miR-3184-3p, hsa-miR-608, hsa-miR-5047, hsa-miR-661, hsa-miR-6129, hsa-miR-19a-3p, hsa-miR-3171, hsa-miR-1296-3p, hsa-miR-4330, hsa-miR-487b-5p, hsa-miR-18a-5p, hsa-miR-6795-5p, hsa-miR-5698, hsa-miR-3926, hsa-miR-6785-5p, hsa-miR-6827-3p, hsa-miR-5695, hsa-miR-6802-3p,
hsa-miR-340-3p, hsa-miR-6840-5p, hsa-miR-5197-5p, hsa-miR-4665-5p, hsa-miR-4433a-3p, hsa-miR-6805-3p, hsa-miR-224-5p, hsa-miR-6715b-5p, hsa-miR-505-3p, hsa-miR-323a-3p, hsa-miR-2115-5p, hsa-miR-27a-3p, hsa-miR-153-5p, hsa-let-7d-5p, hsa-miR-6730-5p, hsa-miR-1911-3p, hsa-miR-4439, hsa-miR-208a-5p, hsa-miR-1185-2-3p, hsa-let-7e-5p, hsa-miR-6810-5p, hsa-miR-4723-5p, hsa-miR-6844, hsa-miR-1915-3p, hsa-miR-23b-3p,
hsa-let-7c-5p, hsa-miR-1267, hsa-miR-561-3p, hsa-miR-6858-5p, hsa-miR-6872-3p, hsa-miR-520h, hsa-miR-6873-3p, hsa-miR-1297, hsa-miR-4635, hsa-miR-4525, hsa-miR-6756-5p, hsa-miR-3133, hsa-miR-605-3p, hsa-miR-34b-3p, hsa-miR-3121-3p, hsa-miR-6853-3p, hsa-miR-3148, hsa-miR-5706, hsa-miR-4456, hsa-miR-4484, hsa-miR-4476, hsa-miR-519e-5p, hsa-miR-4725-3p, hsa-miR-4652-3p, hsa-miR-181c-5p,
hsa-miR-8080, hsa-miR-365a-3p, hsa-miR-326, hsa-miR-4436b-5p, hsa-miR-6828-5p, hsa-miR-18b-5p, hsa-miR-421, hsa-miR-6870-3p, hsa-miR-3665, hsa-miR-519b-5p, hsa-miR-6079, hsa-miR-6797-5p, hsa-miR-7847-3p, hsa-miR-92a-2-5p, hsa-miR-449b-5p, hsa-miR-6127, hsa-miR-6825-5p, hsa-miR-99b-3p, hsa-miR-4742-5p, hsa-miR-342-3p, hsa-miR-212-3p, hsa-miR-3662, hsa-miR-24-3p, hsa-miR-7151-3p, hsa-miR-6515-5p,
hsa-miR-6743-5p, hsa-miR-3679-3p, hsa-miR-3177-5p, hsa-miR-3689b-3p, hsa-miR-1912-3p, hsa-miR-1909-3p, hsa-miR-128-2-5p, hsa-miR-3194-3p, hsa-miR-3129-5p, hsa-miR-27b-5p, hsa-miR-30c-1-3p, hsa-miR-4524a-3p, hsa-miR-6766-3p, hsa-miR-4711-3p, hsa-miR-331-3p, hsa-miR-4668-5p, hsa-miR-6086, hsa-miR-7703, hsa-miR-658, hsa-miR-4672, hsa-miR-302b-3p, hsa-miR-4441, hsa-miR-1289, hsa-let-7f-5p, hsa-miR-573,
hsa-miR-7977, hsa-miR-892b, hsa-miR-193a-3p, hsa-miR-4495, hsa-miR-585-5p, hsa-miR-4458, hsa-miR-539-3p, hsa-miR-221-3p, hsa-miR-4662a-5p, hsa-miR-6878-5p, hsa-miR-526a-5p, hsa-miR-6790-3p, hsa-miR-6807-5p, hsa-miR-330-5p, hsa-miR-8082, hsa-miR-522-3p, hsa-miR-6747-3p, hsa-miR-4785, hsa-miR-491-3p, hsa-miR-4716-3p, hsa-miR-7155-3p, hsa-miR-3617-3p, hsa-miR-548as-3p, hsa-miR-1264, hsa-miR-345-5p,
hsa-miR-320a-3p, hsa-miR-3150b-3p, hsa-miR-6769a-5p, hsa-miR-6791-3p, hsa-miR-1305, hsa-miR-4500, hsa-miR-6852-5p, hsa-miR-3160-3p, hsa-miR-8069, hsa-miR-4522, hsa-miR-125a-3p, hsa-miR-6835-3p

microRNA set: regulation of DNA repair (GO:0006282)
